PMC8006316-Table 2.Xlsx-Mock X Orov UP-NSG ID
Homo sapiens, Enrichr library Rummagene signatures

Study: PMC8006316
Set type: gene sets mined from supplementary tables of open-access papers
Resource: https://rummagene.com/

Labelled up (1767):
AAMDC ABCA1 ABCB6 ABCD4 ABCF3 ABHD4 ABI3BP ABT1 ABTB1 ACAA1 ACAD8 ACADS ACD ACOX2 ACP1 ACP6 ACTA2 ACTC1 ADA ADAMTS1 ADAMTS15 ADM ADM2 ADPRS AFMID
AGGF1 AGK AIFM1 AIMP2 AIP AJUBA AK4 AK4P3 AK6 AKNA AKR1A1 AKR1B1 AKR1C1 AKR1C2 AKR1C3 AKR1C4 ALDH1L2 ALDH7A1 ALDOC ALG1 ALG1L2 ALKBH2 ALKBH3 ALKBH7 AMIGO2
AMOTL2 AMZ2 ANAPC11 ANAPC16 ANG ANGPTL3 ANKMY2 ANKRD1 ANKRD13A ANKRD37 ANKZF1 ANLN ANXA1 ANXA2 ANXA2P2 ANXA8 ANXA8L1 AP2M1 AP4B1 APIP APOO APRT ARF4 ARG2 ARHGAP28
ARHGEF18 ARHGEF2 ARHGEF37 ARHGEF39 ARID3A ARID4A ARID5B ARL2 ARL3 ARL4D ARMCX5 ARMCX6 ARPC3 ARRDC4 ASB13 ASB8 ASF1B ASH2L ASL ASNS ASNSD1 ASTE1 ATAD2 ATF4 ATF7IP
ATG101 ATG4A ATG4D ATOSB ATP5F1A ATP5F1B ATP5F1C ATP5F1E ATP5F1EP2 ATP5MC1 ATP5MF ATP5MJ ATP5MK ATP5PB ATP5PD ATP5PF ATP6V1D ATP6V1E1 ATP6V1F ATP6V1G1 ATPAF2 ATRAID ATXN7L3 AUNIP AURKAIP1
AXIN2 B3GALT2 B9D1 BAMBI BANF1 BBIP1 BBS12 BEND5 BEX3 BEX4 BLOC1S1 BLVRB BMF BNC1 BNIP3 BOD1 BOD1L2 BOLA1 BORCS8 BPNT1 BRCA1 BRMS1 BTF3L4 BTG1 BUB1
BUB1B BUD13 BUD23 CACYBP CALHM2 CALM2 CAMK1 CAP1 CARD19 CAT CBLB CBR1 CBS CBX8 CBY1 CCDC120 CCDC142 CCDC167 CCDC174 CCDC190 CCDC22 CCDC28A CCDC43 CCDC51 CCDC59
CCDC71 CCDC8 CCDC81 CCL28 CCN1 CCN2 CCNA2 CCNB2 CCNDBP1 CCNE1 CCNE2 CCNF CCNG2 CCNH CCNK CCNQ CCT3 CCT5 CCT7 CD55 CD63 CDC20 CDC23 CDC25A CDC40
CDC42EP3 CDC45 CDC5L CDC6 CDC7 CDCA5 CDH2 CDH6 CDIN1 CDK1 CDK4 CDK5RAP1 CDK8 CDKN1B CDKN2AIP CDKN2C CDPF1 CEACAM1 CEACAM5 CEACAM6 CEACAM7 CEBPB CEBPG CEBPZOS CENPA
CENPE CENPF CENPL CENPM CENPN CENPQ CENPU CENPW CENPX CEP19 CEP290 CEP41 CEP55 CEP78 CEP85 CETN2 CETN3 CFAP20 CFAP20DC CFAP298 CFAP36 CFDP1 CFL1 CGREF1 CHAC1
CHCHD1 CHCHD2 CHCHD2P9 CHCHD4 CHCHD6 CHEK1 CHKB CHRNA6 CHRNB3 CHTOP CIAO2B CIAO3 CIAPIN1 CIB1 CITED2 CKAP2L CKS1B CLK2 CLK4 CLP1 CLPP CLPX CLSPN CLU CMAS
CMC2 CMKLR2 CNNM2 CNOT10 CNOT2 CNOT8 CNPY4 COA3 COA5 COA6 COA8 COG2 COG4 COIL COL11A1 COMMD1 COMMD6 COMP COPE COPRS COPS9 COPZ1 COPZ2 COQ5 CORO2B
COX14 COX17 COX5B COX6A1 COX6C COX7A1 COX7A2 COX7A2P2 COX7B COX8A COXFA4 COXFA4L2 CPAP CPZ CRABP2 CRBN CREB3 CREB3L4 CRIPT CRLF1 CROT CSE1L CSNK2A1 CSNK2A3 CSRP2
CSTF1 CSTF2 CTH CTHRC1 CWC22 CXCR6 CXXC1 CYBA CYC1 CYP2R1 CZIB DAAM1 DAB2 DACT1 DAD1 DALRD3 DARS1 DBF4 DBI DBP DBR1 DCLRE1A DCLRE1B DCN DCPS
DCTN2 DCTN3 DCTN6 DCTPP1 DCXR DDB2 DDIT3 DDIT4 DDT DDTL DDX1 DDX20 DDX39A DDX41 DDX55 DEDD2 DEPP1 DFFB DGCR6 DGCR6L DGUOK DHRS1 DHX40 DHX9 DLAT
DMAC1 DMAC2 DMAP1 DNAJB11 DNAJB2 DNAJB5 DNAJC24 DNAJC28 DNAL4 DNALI1 DNASE2 DNPH1 DNTTIP1 DOLPP1 DPCD DPH7 DPM3 DPYSL4 DRD1 DRG2 DSCC1 DSG2 DSP DTD1 DTL
DTYMK DUSP1 DUSP10 DUSP12 DYNC1I1 DYNC2I2 DYNC2LI1 DYNLL1 DYNLRB1 DYNLT1 DYRK1B DYRK3 DYRK4 E2F1 E2F2 E2F5 E2F7 EAPP EBNA1BP2 ECHDC1 ECI1 ECI2 EDDM13 EDF1 EDN1
EEF1E1 EFCAB11 EFCAB7 EFL1 EFNA3 EFNA4 EFNB1 EGLN2 EHD2 EID3 EIF1 EIF1AD EIF2B3 EIF2B5 EIF2S2 EIF4A1 EIF4A3 EIF4E2 EIF4EBP1 EIPR1 ELP3 ELP4 ELP6 EME1 ENKD1
ENO1 ENO2 ENOX2 EOLA1 EOLA2 EPC1 EPOP EPRS1 ERBB3 ERCC6L ERF ERICH2 ERLEC1 ERVFRD-1 ESCO2 ESD ETAA1 ETFB ETFRF1 ETHE1 EVA1A EXO1 EXOSC1 EXOSC10 EXOSC3
EXOSC8 EXOSC9 FAAP24 FABP5 FABP5P3 FADD FADS3 FAHD1 FAHD2A FAHD2B FAIM FAM161B FAM162A FAM216A FAM229B FAM234B FAM32A FANCC FANCD2 FANCE FANCI FASTKD3 FAXDC2 FBXO32 FBXO34
FBXO4 FBXO48 FBXO5 FCRLA FEN1 FERMT1 FH FHL2 FIGN FIGNL1 FIS1 FKBP3 FKBP4 FKBPL FNTA FOS FOXC1 FOXD1 FOXD2 FOXJ2 FRAT1 FRAT2 FRG1 FSTL3 FTH1
FUOM FUT4 FZD2 FZD8 GABARAP GABARAPL1 GABARAPL3 GABBR2 GADD45B GADD45GIP1 GARS1 GAS1 GBE1 GCAT GCLC GDF6 GDI2 GEMIN2 GEMIN6 GEMIN7 GEMIN8 GEN1 GET3 GFUS GGACT
GGCT GID4 GINS1 GINS2 GINS3 GINS4 GLA GLI1 GLO1 GLOD4 GLRX2 GLRX3 GLT8D1 GMNN GMPPA GMPPB GNL2 GNL3 GOLGA2 GOLPH3L GORAB GPANK1 GPAT2 GPATCH11 GPATCH3
GPN3 GPR108 GPR146 GPT2 GPX4 GPX8 GRIA3 GSPT2 GSTM3 GSTO1 GSTP1 GSTZ1 GTF2A2 GTF2H1 GTF2H5 GTF3C6 GTPBP2 GTPBP8 GUCY1B1 H1-10 H1-2 H1-3 H1-4 H1-5 H2AC12
H2AC20 H2AC21 H2AC4 H2AC7 H2AC8 H2AX H2AZ1 H2BC10 H2BC11 H2BC13 H2BC18 H2BC21 H2BC4 H2BC5 H2BC6 H2BC7 H2BC8 H3C13 H3C14 H3C15 H3C2 H4C1 H4C11 H4C12 H4C13
H4C14 H4C15 H4C16 H4C2 H4C3 H4C4 H4C5 H4C6 H4C8 H4C9 HACL1 HADH HARS2 HASPIN HAT1 HAUS1 HAUS2 HAUS3 HAUS4 HAUS8 HAX1 HDDC2 HDHD3 HDHD5 HELLS
HERPUD1 HES1 HEY2 HHIP HIKESHI HILPDA HINFP HINT2 HIRIP3 HJURP HLTF HLX HM13 HMBS HMGB2 HNRNPAB HNRNPD HNRNPDL HNRNPH3 HNRNPK HPF1 HRCT1 HSD17B10 HSF2 HSP90AA1
HSP90AA4P HSP90B1 HSP90B2P HSPA14 HSPA5 HSPA9 HSPE1 HYOU1 ID1 ID2 ID3 ID4 IDH2 IDH3A IDH3G IER3 IER5L IFI27 IFI27L1 IFI27L2 IFRD1 IFT172 IFT20 IFT22 IFT27
IFT43 IFT57 IGFBP1 IGFBP3 IGSF6 IL20RB IL21R IMMP1L IMP3 ING2 ING4 INKA1 INKA2 INSIG2 INTS13 INTS7 IQCB1 IRX3 ISCU ISOC2 ISY1 ISY1-RAB43 ITGA4 ITGB1BP1 ITGB3BP
IVNS1ABP JADE1 JAGN1 JMJD4 JMJD7-PLA2G4B JOSD2 JPT1 JUN KAT5 KBTBD3 KCNE4 KCNJ13 KCNJ8 KCTD1 KCTD16 KCTD21 KCTD6 KDELR3 KDM3A KDM4A KEAP1 KIAA1191 KIF11 KIF18B KIF22
KIF23 KIF24 KIF2C KIFBP KIFC1 KIT KIZ KLC4 KLF2 KLF5 KLF6 KLHDC2 KLHDC3 KLHL33 KMT5C KNL1 KNSTRN KRT10 KRT18 KRT7 KTI12 LAMTOR1 LAMTOR2 LAMTOR4 LANCL2
LARP6 LARP7 LCA5 LCMT2 LDHA LENG1 LEO1 LHCGR LIG1 LIN7B LIPE LIPH LMAN2 LMBR1L LMCD1 LMNB1 LMOD1 LONP1 LRATD2 LRR1 LRRC1 LRRC23 LRRC27 LSM1 LSM2
LSM3 LSM5 LSM6 LSM7 LUC7L LURAP1L LY96 LYSMD4 MAB21L1 MACIR MACROH2A1 MAD2L1 MAF1 MAGED1 MAGED2 MAGOH MAGOHB MALSU1 MAMDC2 MANBAL MANF MAP3K1 MAP3K7CL MAPK7 MARS1
MATR3 MBD4 MBTD1 MCAT MCEE MCM2 MCM3 MCM4 MCM5 MCM6 MCM7 MCM8 MCMBP MCOLN1 MCRS1 MCTS1 MDFI MED10 MED11 MED8 MED9 MELK MEPCE MFAP3L MFAP5
MFGE8 MGME1 MGMT MGST3 MICOS13 MIDN MIEF2 MIS18BP1 MKI67 MKNK2 MKS1 MMP12 MMP3 MMS22L MMUT MOB2 MOCS1 MOCS2 MOGS MORF4L1 MORF4L2 MORN2 MORN4 MPC2 MPHOSPH10
MPHOSPH6 MPI MPP2 MPV17L2 MRGBP MRPL1 MRPL11 MRPL12 MRPL13 MRPL17 MRPL18 MRPL2 MRPL20 MRPL21 MRPL23 MRPL24 MRPL27 MRPL28 MRPL3 MRPL30 MRPL34 MRPL35 MRPL39 MRPL40 MRPL41
MRPL43 MRPL44 MRPL46 MRPL47 MRPL48 MRPL51 MRPL52 MRPL54 MRPL55 MRPL57 MRPL58 MRPL9 MRPS11 MRPS15 MRPS18A MRPS18C MRPS21 MRPS22 MRPS34 MRPS7 MRS2 MSC MSH2 MSH6 MSL2
MSRB1 MTARC2 MTHFD1 MTHFD2 MTIF3 MTLN MTX1 MXD3 MYDGF MYL12A MYL12B MYL6 NAA11 NAALADL1 NAB2 NAE1 NAGK NAIF1 NANS NARS1 NASP NAT1 NAT2 NCAPD2 NCAPD3
NCAPG NCAPH NCAPH2 NDC80 NDE1 NDN NDRG1 NDUFA1 NDUFA11 NDUFA12 NDUFA13 NDUFA2 NDUFA3 NDUFA6 NDUFA8 NDUFAF2 NDUFAF5 NDUFAF8 NDUFB1 NDUFB10 NDUFB11 NDUFB2 NDUFB3 NDUFB4 NDUFB6
NDUFB7 NDUFB8 NDUFC1 NDUFC2 NDUFC2-KCTD14 NDUFS2 NDUFS4 NDUFS5 NDUFS6 NDUFS7 NDUFS8 NEDD8 NEK2 NEXN NFIL3 NFKBIL1 NFU1 NGF NHP2 NIBAN1 NIFK NKAPD1 NLRP10 NLRP2 NLRP7
NME1 NME6 NMNAT2 NMRAL1 NNMT NOAZFP NOB1 NOL7 NOL8 NOP10 NPM3 NPRL2 NR1D1 NR2C1 NR2C2AP NR2F2 NRCAM NRDE2 NREP NSL1 NSMCE1 NSMCE2 NSMCE4A NT5C NT5C3B
NTAQ1 NTF3 NTMT1 NUAK1 NUBP1 NUDT1 NUDT2 NUDT22 NUDT5 NUF2 NUP35 NUP37 NUP43 NUP85 NUP88 NUPR1 NUSAP1 NXT1 OARD1 OCIAD2 ODC1 OGFOD1 OLR1 OMG ORC3
ORC6 ORMDL2 OSBPL6 OSBPL9 OSCP1 OSGEP OSR1 OTUB1 OXSM OXTR P4HA1 P4HA2 PADI1 PAFAH2 PAICS PANK4 PAPOLG PAQR4 PARK7 PARL PARP16 PARP2 PATZ1 PAXX PBK
PCDH18 PCGF1 PCK2 PCNA PCOLCE2 PDCD10 PDCL3 PDE6D PDHB PDIA3 PDIA4 PDIK1L PDK1 PDK4 PDLIM2 PDLIM4 PDZD11 PELO PET100 PEX11A PFDN4 PFKM PGF PGK1 PGM1
PGM5 PGRMC2 PHB1 PHETA2 PHF13 PHF23 PHGDH PHLDA3 PHPT1 PI16 PIF1 PIH1D1 PIH1D2 PIK3C3 PIM1 PIN1 PIN4 PIP4P1 PIR PKMYT1 PLA2G4B PLAC9 PLEKHA2 PLEKHF1 PLEKHG1
PLEKHJ1 PLEKHO1 PLIN2 PLK2 PLK4 PLOD2 PLPP7 PLRG1 PLXDC2 PMS2 PMVK POC1A POC5 POGLUT2 POLA2 POLB POLD1 POLD3 POLE3 POLE4 POLL POLR1H POLR2G POLR2H POLR2I
POLR3B POLR3F POMP POP4 POP7 POSTN POT1 PPCDC PPCS PPFIA4 PPFIBP2 PPIA PPIB PPIE PPIL1 PPME1 PPP1R3B PPP1R3C PPP1R3D PPP1R7 PPP4C PPP5C PQBP1 PRADC1 PRAG1
PRC1 PRDX1 PRDX4 PRDX5 PREB PRELID1 PRICKLE1 PRKAB1 PRKAG1 PRMT5 PRPF19 PRPF31 PRPF38B PRPH2 PRPSAP2 PRR16 PRSS1 PRSS2 PRSS3 PRSS3P2 PSAT1 PSENEN PSG1 PSG3 PSG4
PSG6 PSG7 PSG8 PSG9 PSMB1 PSMB3 PSMB4 PSMB5 PSMB6 PSMC1 PSMC2 PSMC3 PSMC4 PSMC5 PSMD10 PSMD13 PSMD14 PSMD4 PSMD7 PSMD8 PSMD9 PSMG1 PSPH PSRC1 PSTK
PTDSS1 PTER PTGR1 PTS PTTG1 PTTG2 PTTG3P PUS3 PXDC1 PYCR2 PYROXD1 QRSL1 RAB1A RAB20 RAB32 RAB33A RAB39B RAB5IF RABEPK RABIF RACGAP1 RAD17 RAD51 RAD51AP1 RAD51C
RAD54L RAE1 RAMAC RAMACL RANBP1 RANGRF RARS2 RASGEF1B RASSF9 RBAK RBBP9 RBIS RBM41 RBM5 RBP1 RBX1 RCN3 RCOR2 RECQL RELL1 RESF1 REXO2 RFC1 RFC2 RFC3
RFC4 RFXANK RGS3 RHNO1 RHOB RHOJ RIBC2 RIDA RIOK1 RIOK2 RMI1 RMND1 RNASEH2A RNASEH2C RND3 RNF10 RNF113A RNF122 RNF14 RNF144B RNF150 RNF167 RNF181 RNF20 RNF41
RNF5 RNF8 ROMO1 ROR1 RP9 RPA1 RPA2 RPA3 RPAIN RPL17 RPL36A RPL36AL RPL39L RPP30 RPS6KB2 RPUSD2 RPUSD3 RRAGD RRAS RRM1 RRM2 RRP9 RSL24D1 RTCB RTF2
RTKN RTL1 RTN4IP1 RUNDC3B RUVBL1 RUVBL2 RWDD2B S100A10 S100A16 S100A3 S100A4 S100A6 SAC3D1 SACK1D SAE1 SAP18 SARS1 SAXO6 SCHIP1 SCML2 SCRG1 SCRN2 SDHAF1 SDHAF4 SDHB
SEC61B SEC61G SELENOH SELENOM SELENOW SEM1 SEMA4C SERF2 SERPINA9 SERPINE1 SERPINE2 SERTAD3 SESN2 SETMAR SF3B5 SF3B6 SFR1 SFRP4 SFXN4 SGF29 SGK1 SGO1 SH2D4A SHMT1 SHMT2
SIAH2 SIRT1 SIX1 SIX2 SKA1 SKIC3 SKIC8 SKP2 SLC16A3 SLC1A4 SLC1A5 SLC22A15 SLC25A14 SLC25A20 SLC25A38 SLC27A3 SLC29A1 SLC2A1 SLC35F2 SLC37A4 SLC38A2 SLC38A5 SLC3A2 SLC4A1AP SLC66A1
SLIRP SLX9 SMAP2 SMC2 SMC3 SMC4 SMCO4 SMDT1 SMG7 SMG9 SMIM20 SMIM29 SMIM30 SMIM7 SMPDL3A SMYD4 SNAI2 SNAPC2 SNAPIN SNRNP25 SNRPB SNRPB2 SNRPC SNRPE SNRPF
SNRPN SNU13 SNURF SNW1 SNX24 SORBS2 SPACA9 SPARC SPATA7 SPC24 SPC25 SPDL1 SPOP SPSB2 SRD5A3 SRGN SRI SRPRB SRRD SRSF3 SRSF9 SSB SSBP1 SSNA1 STAT1
STC2 STK16 STN1 STOML2 STX18 STX8 STYXL1 SUGP1 SUMO1 SUV39H1 SWI5 SYNE1 TAB1 TACC3 TACO1 TADA1 TADA2A TAF1A TAF5 TAF6L TAF9 TAGLN TALDO1 TARBP2 TARS1
TBC1D15 TBL2 TBX18 TCAF1 TCEAL9 TCEANC2 TCF19 TECR TEDC1 TEDC2 TEF TENM2 TENT5B TERF1 TERF2IP TEX30 TFAP2C TFIP11 TFPT TGDS TGFB2 TGFBI TGIF1 THAP1 THAP11
THAP3 THAP7 THEM4 THNSL1 THOC1 THOC3 THOC7 THUMPD2 THYN1 TIMM13 TIMM17B TIMM21 TIMM44 TIMM8B TIMP1 TMED1 TMED3 TMED9 TMEM101 TMEM102 TMEM121 TMEM128 TMEM134 TMEM141 TMEM14B
TMEM14C TMEM14DP TMEM14EP TMEM167B TMEM18 TMEM186 TMEM205 TMEM218 TMEM230 TMEM242 TMEM256 TMEM258 TMEM45A TMEM86A TMSB10 TMSB4X TMX2 TNC TNFRSF19 TNFRSF1A TOM1L1 TOMM22 TOMM40L TOMM5 TOP2A
TOPBP1 TPI1 TPM1 TPMT TPRKB TPX2 TRA2B TRAIP TRAPPC2L TRAPPC3 TRAPPC4 TRAPPC6A TRIAP1 TRIB3 TRIM11 TRIM27 TRIM46 TRIM65 TRIM68 TRIP13 TRIT1 TRMO TRMU TRNAU1AP TRPA1
TSC22D3 TSEN15 TSLIG1 TSPAN2 TST TTC8 TTC9C TTF1 TTK TUBA1A TUBB2A TUBB4B TUBB6 TUBD1 TUBE1 TUBG1 TUBG2 TUBGCP4 TULP3 TUSC2 TWF2 TXN TXNDC12 TXNDC17 TXNDC9
TXNIP TXNL4A TYMS TYW2 UBC UBE2A UBE2C UBE2M UBE2S UBE2T UBL5 UBR7 UCHL3 UFC1 UGP2 ULBP1 ULBP2 ULBP3 UNC119 UNC119B UNG UQCC2 UQCC5 UQCR10 UQCR11
UQCRB UQCRC1 UQCRH UQCRHL UQCRQ UROD UROS USB1 USP1 USP21 USP27X USP28 USP30 UTP11 UTP18 VCAN VDAC1 VDAC3 VIPAS39 VKORC1 VLDLR VMP1 VPS28 VPS33B VPS45
VPS72 WASHC3 WDCP WDHD1 WDR18 WDR48 WDR53 WDR54 WDR76 WEE1 XKR8 XRCC2 XRCC3 XRCC6 XTBD1 YEATS4 YIF1A YIPF1 YIPF2 YJU2B YPEL2 ZBTB18 ZBTB24 ZBTB3 ZBTB48
ZC2HC1A ZC4H2 ZCCHC17 ZCCHC9 ZCRB1 ZCWPW1 ZDHHC13 ZFP1 ZFP14 ZFP30 ZFP62 ZFP64 ZFP69 ZFP82 ZFP90 ZFP92 ZFYVE1 ZFYVE19 ZIC1 ZIC2 ZIK1 ZKSCAN2 ZMAT5 ZNF117 ZNF174
ZNF180 ZNF182 ZNF184 ZNF2 ZNF202 ZNF205 ZNF212 ZNF217 ZNF221 ZNF235 ZNF248 ZNF266 ZNF274 ZNF280B ZNF284 ZNF287 ZNF319 ZNF329 ZNF334 ZNF367 ZNF395 ZNF418 ZNF420 ZNF428 ZNF436
ZNF449 ZNF45 ZNF473 ZNF48 ZNF488 ZNF490 ZNF551 ZNF561 ZNF562 ZNF569 ZNF574 ZNF582 ZNF585A ZNF585B ZNF595 ZNF606 ZNF667 ZNF688 ZNF689 ZNF691 ZNF7 ZNF708 ZNF716 ZNF718 ZNF726
ZNF728 ZNF732 ZNF740 ZNF76 ZNF771 ZNF775 ZNF786 ZNF790 ZNF879 ZNF880 ZNF90 ZNHIT1 ZNHIT3 ZNRD2 ZSCAN20 ZSCAN26 ZWINT
